# PMC6020235-13148 2018 508 MOESM1 ESM.xlsx-Tab2 Gene Annotation 20kb-Table S4 Genes Annotated To Hyper- And Hypoacetylated Sites In Placenta Of FGR Using A 20Kb Window FGR

Organism: Homo sapiens
Source: Enrichr library Rummagene kinases
Set type: gene sets mined from supplementary tables of open-access papers
Resource: https://rummagene.com/

Genes (292):
CLEC11A, HTRA4, BCAP29, TLNRD1, TMEM89, BIN2, SLC7A7, KXD1, FLNB, ACP6, STXBP2, AMD1, POLR2J2, TEX46, RPL36A, RASAL1, RNF185, IZUMO4, ST6GALNAC4, ADAM2, GTF2IRD2B, CELA3B, DUS4L, CGB7, VMO1,
KDM7A, PLEKHA1, SHANK1, IL11RA, CFAP73, WIPI1, KDM1A, LIMS1, SLC35F5, SNRNP70, CFB, PRKD3, ACTG1, RUSF1, MOB3A, ELMO3, SPACA6, ABCA1, OR7C2, SSC4D, NOD2, OR7C1, RCE1, STRA8, CENPH,
LMAN2L, SFPQ, ATP5MC1, ENKUR, ZBED6, KLF3, COP1, PHLPP1, NUP85, LHB, SLC25A35, ASB5, EXOC3, AK1, TIPE1, PCP2, PGA4, QPCT, DYNC2I1, H3-5, WDR45B, TUG1, GORASP2, DPP7, MRPS18A,
GBA1, CGB5, GATA2, PHRF1, IPPK, PIK3AP1, AP5S1, ZNF668, FCHO2, POLR2J, PAK6, DNAJA3, FBXL13, RLN3, RNF19B, MAPK8IP3, NFXL1, MMP14, TSGA13, SERPIND1, TMEM208, PLBD1, HK2, H3-3A, DUS2,
SNX10, THBS3, GTF2IRD2, ZC3H11B, MORC2, NSD3, DDX28, DPEP3, GLIPR1, RRM1, FHIP1B, LRFN4, DPM2, LETM2, GLTPD2, PCNT, DSE, STAT3, FLT1, BCL3, B3GALT6, IL27RA, NHERF2, YWHAB, SLC26A6,
IRX2, PREP, HM13, HACL2, MRPL15, MGAT2, SEC61A2, PYCR1, EID3, C2, COPG2, HEY1, MRPL52, PSMC3IP, TADA2B, SS18, MASTL, DYNLT1, RANGRF, TMEM38B, GREM2, ST6GALNAC6, CUL1, GALK1, DNAAF2,
AFAP1, EPHB3, ARMC10, CDC42BPB, MESD, SRSF5, PRSS53, MARCHF6, RECQL, SLC10A1, NR1H3, SFR1, SLTM, MAFG, LEP, RPL36AL, GNA12, LAX1, ARHGAP21, GPD1L, AHR, EFCAB9, SUMO2, RFX1, UQCRC1,
ZNF598, LDLR, TNFRSF1B, NCOA7, TM4SF5, ENG, FNDC3B, DNMT3A, LIPT2, FKBP8, MIIP, ARMC2, ATXN2L, TTC7A, CDK19, DCTN3, YME1L1, MGAT3, AHSP, RIPK2, RB1CC1, HNRNPU, MME, CGB1, CGB8,
BEND3, FADD, SH3BP5, PDS5A, CFAP184, RELT, SLC2A1, MTX1, CGB2, ERRFI1, SDF4, VLDLR, ZNF169, RAC1, SASH1, FAR2, HTRA1, KCNA7, STK10, LEMD2, RNF135, OR1I1, SIGMAR1, GALNT3, NIM1K,
ACP2, MYADML2, PLD2, TXNRD1, ATP5MJ, NTF4, ZNF646, TDRD9, SRSF4, POLR2J3, LMNTD2, RASSF7, ZNF354A, COASY, RHOU, CNGA4, PIP5KL1, COG5, CCRL2, AP3S1, ZDHHC14, RPS6KA5, ENTREP3, ZC3H11A, PGA5,
HSD17B1, ARID3C, WDR43, SYDE1, SLC12A4, NPW, NOTUM, GOLT1B, DNAJC1, TPBG, UBE2Z, ESYT2, GALT, COL17A1, RNF145, ZP3, BUB1B-PAK6, KDM2B, CGB3, FOS, UMPS, FSCN2, MCFD2, MLX, ST8SIA6,
LRRFIP2, RUSC2, TXNDC11, MAVS, SYTL3, THNSL2, PGA3, CORO7, XAB2, PSMB6, EVL, ATG12, PET100, MICAL3, RCC1L, CELA3A, VWCE

Study: PMC6020235
